# microglial cell activation

Organism: Rattus norvegicus
Source: Gene Ontology annotations
Aspect: biological process
Evidence codes: IBA biological aspect of ancestor; IDA direct assay; IEA electronic annotation; IGI genetic interaction; IMP mutant phenotype; ISO sequence orthology; ISS sequence or structural similarity

The change in morphology and behavior of a microglial cell resulting from exposure to a cytokine, chemokine, cellular ligand, or soluble factor.

Genes annotated directly (22):
- Fpr2 (formyl peptide receptor 2): involved in, IGI with UniProtKB:P05067-PRO_0000000092 (part of cellular response to amyloid-beta) PMID:18723082
- Jak2 (Janus kinase 2): involved in, IEA; ISO
- App (amyloid beta precursor protein): involved in, IEA; ISO
- Il4 (interleukin 4): involved in, IDA PMID:23786632
- Il10ra (interleukin 10 receptor subunit alpha): involved in, IDA PMID:29084866
- Tlr3 (toll-like receptor 3): involved in, IDA PMID:16973131
- Ager (advanced glycosylation end product-specific receptor): involved in, IBA; ISO
- Il13 (interleukin 13): involved in, IMP PMID:19752235
- Tlr9 (toll-like receptor 9): involved in, IDA PMID:16973131
- Csf1r (colony stimulating factor 1 receptor): involved in, IMP PMID:33841088
- Tlr2 (toll-like receptor 2): involved in, IDA PMID:16973131
- Cx3cl1 (C-X3-C motif chemokine ligand 1): involved in, IDA PMID:11870871; IDA PMID:20018408
- Nampt (nicotinamide phosphoribosyltransferase): involved in, IMP PMID:28528966
- Tlr4 (toll-like receptor 4): involved in, IDA PMID:16973131
- Ifngr2 (interferon gamma receptor 2): involved in, IGI with Ifng, UniProtKB:Q6P6T3 (occurs in substantia gelatinosa; occurs in microglial cell; causally upstream of positive regulation of glutamate receptor signaling pathway) PMID:27094552
- Casp1 (caspase 1): involved in, IMP PMID:15149850
- Clu (clusterin): involved in, ISS; ISO
- Tlr1 (toll-like receptor 1): involved in, IDA PMID:16973131
- Il10 (interleukin 10): involved in, IDA PMID:29084866
- Ifng (interferon gamma): involved in, IGI with Ifngr2, UniProtKB:Q6P6T3 (occurs in substantia gelatinosa; occurs in microglial cell; causally upstream of positive regulation of glutamate receptor signaling pathway) PMID:27094552; IEA; ISO
- Trpv1 (transient receptor potential cation channel, subfamily V, member 1): involved in, IMP PMID:19385063
- Tlr6 (toll-like receptor 6): involved in, IDA PMID:16973131

Genes annotated directly: involved in, ISO (6):
Trem2 Ifngr1 Tnf C5ar1 C1qa Itgam

Genes annotated directly: acts upstream of or within, ISO (4):
Jun Kcnj8 Snca Naglu

Shown not to apply (2):
- P2ry2 (purinergic receptor P2Y2): involved in, IMP PMID:11245682
- P2ry1 (purinergic receptor P2Y1): involved in, IMP PMID:11245682

Further genes annotated to more specific terms (4):
Cx3cr1, Grn, Il33, Tyrobp

Identifier: GO:0001774
Parent terms: is a leukocyte activation involved in inflammatory response; is a macrophage activation; is a glial cell activation
Child terms with annotated genes: microglial cell activation involved in immune response (5)
